aciduria
Mus musculus, Mouse Genome Informatics, Mammalian Phenotype annotations of single-gene genotypes

excretion of urine with an acid pH

Identifier: MP:0010028
Parent terms: is a abnormal urine homeostasis
Child terms with annotated genes: ketoaciduria (10); aminoaciduria (27); oroticaciduria (3); organic aciduria (10); homogentisic aciduria (1)

Genes whose perturbation gives this phenotype (4):
- Dhtkd1 (dehydrogenase E1 and transketolase domain containing 1): Dhtkd1<tm1Zgwg>/Dhtkd1<tm1Zgwg> PMID:29661920
- Hadh (hydroxyacyl-Coenzyme A dehydrogenase): Hadh<tm1Csta>/Hadh<tm1Csta> PMID:20670938
- Mmut (methylmalonyl-Coenzyme A mutase): Mmut<tm1Cpv>/Mmut<tm1Cpv> PMID:17937813
- Serac1 (serine active site containing 1): Serac1<em1Bcgen>/Serac1<em1Bcgen> PMID:35235340

Further genes annotated to more specific terms (49):
Slc7a7, Insr, Acads, Grhpr, Cltrn, Adck2, Bcat2, Cdk4, Prodh2, Mocs2, Pcbd1, Hnf1a, Dbt, Cth, Aga, Mocs1, Hal, Clcn5, Fah, Gldc, Slc6a18, Gstz1, Oat, Gcdh, Whamm,
Sod2, Aldh5a1, Slc25a19, Slc22a5, Ggt1, Slc16a10, bh, Acadl, Aprt, Agxt, Hgd, Slc3a1, Slc52a3, Slc13a2, Akr1a1, Slc7a9, Otc, Klf15, Neurod1, Slc1a1, Slc23a1, Slc6a19, sar, Pcca
